Organism: Homo sapiens
Source: Harmonizome
Chemical-gene interactions curated from literature

KB R7785: AREG, CXCL8, EGFR, HBEGF, IL1B, TGFA
Estranes: STS
Maleic Hydrazide: ALAD, NR1I2
  A pyridazinone that has formula C4H4N2O2. (Chemical Entities of Biological Interest Ontology, CHEBI_81771)
caseargrewiin F: CASP8, CASP9
H 2545: AKT1
dinapsoline: DRD1
S 20098: HTR2C, MTNR1A, MTNR1B
Gadolinium DTPA: IFNG, IL13, IL4, IL6, TGFB1, VEGFA
CD 2425: TGM2
cycloartenol: CAT, CRYZ, G6PD, GSR, ODC1, XDH
  A phytosterol that has formula C30H50O. (Chemical Entities of Biological Interest Ontology, CHEBI_17030)
Norfloxacin: CYP1A2, IL1B, MMP1, MMP13, SLC22A2
  A quinolinemonocarboxylic acid with broad-spectrum antibacterial activity against most gram-negative and gram-positive bacteria. Norfloxacin is bactericidal and its mode of action depends on blocking of bacterial DNA replication by binding itself to an enzyme called DNA gyrase. (Chemical Entities of Biological Interest Ontology, CHEBI_100246)
Mirex: CYP2E1, NR3C1, ODC1, TAT
  A chlorocarbon that has formula C10Cl12. (Chemical Entities of Biological Interest Ontology, CHEBI_34852)
1,3-dichloro-2-propanol: CD36, FASN, HMGCR, PPARA, SREBF1
2,3-dichloro-1-propanol: CYP2E1
broussochalcone A: NFKB1, NFKBIA, NOS2
Neodymium: CACNA1G, HSPB1, PSMB2
  A lanthanoid atom that has formula Nd. (Chemical Entities of Biological Interest Ontology, CHEBI_33372)
quinaprilat: SLC15A1, SLC15A2
nitroxyl: GPC1
  Look at wikipedia page http://en.wikipedia.org/wiki/Nitroxyl (Chemical Entities of Biological Interest Ontology, CHEBI_84879)
Polylysine: INS, INSR, PNLIP
  A poly(amide) polymer, composed of poly(lysine) macromolecules. (Chemical Entities of Biological Interest Ontology, CHEBI_61488)
Impromidine: GAST
4,5-dianilinophthalimide: EGF
  Phthalimide substituted at the 4- and 5-positions by anilino groups. (Chemical Entities of Biological Interest Ontology, CHEBI_53110)
2-oxindole: CDK4, HMOX1, NFE2L2
fluridone: CCL2, PTGS2
  A phenylpyridine that has formula C19H14F3NO. (Chemical Entities of Biological Interest Ontology, CHEBI_82016)
Hematoporphyrins: SLCO1B1
bendiocarb: ACHE, CHRNA4, CHRNB4, ESR1, NFE2L2, PGR
  A benzodioxole that has formula C11H13NO4. (Chemical Entities of Biological Interest Ontology, CHEBI_34556)
GW 707: LDLR, SREBF2
n-butoxyacetaldehyde: ALDH1A1, ALDH2, ALDH3A1, ALDH5A1, ALDH9A1
5,7-Dihydroxytryptamine: SLC6A4
diethanolamine: CASP3
liarozole: CYP26A1

Collection: CTD Gene-Chemical Interactions
